Set: MP_ABSENT_LACTOTROPHS
Species: Mus musculus
Database: MSigDB 2026.2.Mm, Mammalian Phenotype Ontology
Description: absence of the acidophilic cells of the anterior pituitary that produce prolactin
Exact source: MP:0008333

Members (5):
- Cacna2d2 (calcium channel, voltage-dependent, alpha 2/delta subunit 2)
- Cga (glycoprotein hormones, alpha subunit)
- Gh (growth hormone)
- Lhx3 (LIM homeobox protein 3)
- Pou1f1 (POU domain, class 1, transcription factor 1)
